Organism: Homo sapiens
Source: ChEA3 tissue library, lymphatic
Content: genes co-expressed with the factor in samples of this tissue

Co-expressed genes (300):
NCLN, SLC25A22, RBM42, TELO2, TBL3, SHFL, B3GAT3, SCO2, ATP6AP1, BSG, MTG1, AP2A1, PARP10, GPS1, ZFTRAF1, HSPBP1, ARFGAP1, PIGQ, MRPL12, ADAT3, NOC4L, ATG4B, KPTN, AP5Z1, ZFYVE19,
ZNHIT2, B4GALT7, SGTA, TOLLIP, RPUSD1, DOHH, TMEM222, TRPC4AP, CTU2, LYPLA2, ZNF524, ARSA, SLC39A3, TRAF2, RER1, MVP, LMF2, TMEM115, SLC38A10, FAM234A, MVB12A, WDR18, ZNF579, IRF7, COASY,
ISG15, TMEM161A, RFNG, LRRC14, RHBDD3, MRPL28, GPC1, HGH1, SLC66A1, CPTP, FPGS, CDK10, ITPA, GPAA1, ENTPD6, FBXW5, MLST8, IKBKG, ZNF668, CHMP1A, OASL, CTSA, C1QTNF12, MRPL41, ADCK5,
PLOD3, FBXL15, TMEM198, SLC26A6, HACL2, GPR137, MIER2, SLC39A13, CDC37, CHPF2, AURKAIP1, ARF1, CHPF, PLIN3, FBXL8, ZFYVE27, NAPA, RTEL1, ATP6V0B, HSF1, FBXL6, SHARPIN, FLAD1, YIF1B, NTMT1,
INTS11, SLC35H1, POLR2E, MRPL4, POLRMT, MLF2, SIGMAR1, ABCB8, CCS, RAB5IF, LY6E, C1orf159, C1orf122, MRPL38, TIMM44, VPS16, WDR45, PAK4, DUS3L, SHISA5, SLC52A2, DYNC2I2, TMUB1, RTL8C, SLC3A2,
METTL26, TAF7L, TFE3, DDX49, SLC16A3, FASTK, WBP2, TMED9, PCED1A, NDUFV1, PRR22, NECAB3, ARMC6, PYCR3, ARAF, DHX34, ZNF787, PHLDA2, SCAMP4, MAN1B1, MOGS, EEFSEC, ZNF598, PRKCSH, STX10,
SLC27A4, TPRN, FAAP100, MUM1, MBOAT7, DXO, MRPS34, ASPSCR1, CLEC11A, CC2D1A, MYPOP, COQ4, MRPL55, MED25, NR2F6, PPIF, CCDC9B, MOSPD3, RASSF7, PSKH1, TRIB3, EXOSC5, HINT2, ANAPC2, ARRDC1,
MYDGF, ABHD12, NCKIPSD, QTRT1, ATAD3B, GMPPA, GALE, TMEM175, COPE, KLHL17, IFI35, AP2S1, SARS2, TCIRG1, TMEM150A, MAP2K2, CIAO3, SCAF1, TPRA1, TCF25, ZFPL1, IPO13, GPR39, RHOT2, VARS1,
FBXL9P, EIF5A, TREX1, IRAK1, PNKP, PREB, MED16, TMEM129, TALDO1, DUS1L, AMDHD2, CLPTM1, GSS, ELK1, CDIP1, MICALL2, GDI1, AC009133.22, THAP8, PCK2, FCSK, TYK2, ISOC2, MOV10, SPOUT1,
POLL, MIIP, SNRPB, GBA1, SLC25A11, FAM3A, TUBG2, FAM174C, ANGPTL4, GFUS, IFRD2, CAPN15, YJU2B, NAGS, SLC33A2, TSEN34, ZNF703, ACY1, TMEM259, C19orf25, UBALD1, PTPA, TAGLN2, IL17RC, MRPS26,
TRAF7, ARFRP1, SMPD1, MBD3, TAF1C, LRRC73, TRIM8, GLMP, TGFBR3L, SEC61A1, NAGLU, COMTD1, IFITM3, SCAMP3, VKORC1, COQ8B, NDUFA11, DPM2, TACO1, MVK, EVI5L, ERAL1, C11orf86, TOM1, LCAT,
SLC25A28, GPR150, SEZ6L2, NSMF, CTD-3162L10.5, TUFM, SELENOO, SNAPC2, TMEM208, GAK, SQSTM1, SLC35B2, SHC1, PIN1, RABGGTA, ZGLP1, PUF60, DPP7, GPX1, ZNF513, ENDOG, G6PD, KIFC2, DDX56, PYGO2

Transcription factor: RBCK1 (RANBP2-type and C3HC4-type zinc finger containing 1)
